Organism: Candida tropicalis MYA-3404
Source: Gene Ontology annotations
Aspect: molecular function
Further genes annotated only to more specific terms: 379
Evidence codes: IEA electronic annotation

Genes annotated directly: enables, IEA (233):
CTRG_02788, CTRG_04323, REV3, PZF1, RAD54, CTRG_02807, RAD18, PRP22, CTRG_01558, CTRG_06082, CTRG_05330, CTRG_01972, SKI2, CTRG_02478, CTRG_03397, CTRG_04792, SWR1, CTRG_02662, NAB3, STP4, DBP2, DBF4, CTRG_05252, CTRG_00840, CRZ2,
NPL3, KRS1, CTRG_05752, CTRG_03240, CTRG_04936, CTRG_00847, CTRG_00802, CTRG_02156, RPC11, CTRG_05088, DHH1, YTH1, REX2, CTRG_00201, CTRG_03994, CTRG_03261, RME1, RAD3, CTRG_02448, CTRG_06031, CSR1, MSS116, DPS1-1, CTRG_03968, CTRG_03076,
CTRG_01117, RAD16, CTRG_01953, OFI1, DED1, NOP4, CTRG_02127, CTRG_04518, TIF3, CTRG_03943, WOR4, CTRG_03507, PIN4, ADR1, CTRG_06156, CTRG_02138, SFP1, AGO1, RNH35, ZSF1, RIM101, SUV3, CTRG_00895, CTRG_00121, CAS5,
CTRG_04113, CTRG_02179, RPS18, ALA1, POL3, CTRG_04166, CTRG_00522, SBP1, FAL1, CTRG_00150, CTRG_03681, CTRG_00769, ISW2, CCE1, CTRG_01218, CTRG_02363, CHR1, CTRG_04115, CTRG_05353, CTRG_05883, CTRG_02010, DBP5, CTRG_02267, CTRG_00904, KEM1,
DBP7, CTRG_03319, CTRG_05288, CTRG_05426, GBP2, CTRG_02763, CTRG_05913, DED81, CTRG_01998, GCN4, CTRG_01745, CTRG_02522, HCA4, TRY4, CTRG_03530, POP2, CTRG_04290, CTRG_04156, STP2, CTRG_02546, CTRG_06035, CTRG_00452, CTRG_00920, NOP6, CTRG_02523,
CTRG_05125, CTRG_01565, NRG1, CTRG_05087, CTRG_02162, CTRG_02384, CTRG_04592, CAS1, CTRG_00451, CTRG_03731, SGS1, MPH1, CTRG_01704, FPG1, CTRG_05646, CTRG_01554, DBP8, CTRG_02434, CTRG_02758, PRP5, REX3, CTRG_04931, CTRG_02970, ACE2, CTRG_01084,
CTRG_02218, PAN3, CTRG_01782, SNF2, CTRG_00778, RFA1, NRP1, CTRG_02323, CTRG_02037, CRZ1, RAT1, CTRG_02264, CTRG_02214, CTRG_04749, CTRG_02669, MSK1, CTRG_01737, HAS1, TIF, CTRG_01598, CTRG_05135, BCR1, TIF35, CTRG_04500, CTRG_02524,
CTRG_05680, MAK5, CTRG_01933, CTRG_05728, CTRG_02670, CTRG_02653, WHI3, RFA2, CTRG_01350, CTRG_01752, CTRG_02259, NOP15, CTRG_02886, CTRG_04651, CTRG_01104, CTRG_00475, CTRG_05940, MSN4, CTRG_01105, CTRG_04934, CTRG_00124, MNL1, CTRG_05826, CTRG_01791, CTRG_04791,
CTRG_04509, NOP8, POL1, CTRG_04671, RRP6, SEN2, SUB2, NOT4, SPB4, POL2, RDH54, CTRG_03652, PRT1, CTRG_04591, RPA12, CTRG_03662, MIG1, CTRG_02213, PDC2, CTRG_00839, CTRG_05960, CTRG_02428, CTRG_01540, CTRG_04758, CTRG_04482,
SIZ1, CTRG_01564, CTRG_00391, NOP13, DBP3, CTRG_00777, TRY5, CTRG_03380

GO term: nucleic acid binding
Binding to a nucleic acid.
Identifier: GO:0003676
Parent terms: is a binding
Child terms with annotated genes: transcription regulatory region nucleic acid binding (16); DNA binding (316); RNA binding (127)
